plasma membrane bounded cell projection organization
Rattus norvegicus, Gene Ontology annotations

A process that is carried out at the cellular level which results in the assembly, arrangement of constituent parts, or disassembly of a plasma membrane bounded prolongation or process extending from a cell, e.g. a cilium or axon.

Identifier: GO:0120036
Parent terms: is a cell projection organization
Child terms with annotated genes: neuron projection development (823); pseudopodium organization (5); ruffle organization (25); microvillus organization (11); uropod organization (2); cilium organization (399); lamellipodium organization (47); neuron projection organization (57); plasma membrane bounded cell projection assembly (463)
Aspect: biological process
Further genes annotated only to more specific terms: 1293
Evidence codes: IEA electronic annotation; ISO sequence orthology

Genes annotated directly (1):
- Atp1b2 (ATPase Na+/K+ transporting subunit beta 2): acts upstream of or within, ISO

Genes annotated directly: involved in, IEA (4):
- Micall1 (MICAL-like 1)
- Lama5 (laminin subunit alpha 5)
- Fat4 (FAT atypical cadherin 4)
- Celsr2 (cadherin, EGF LAG seven-pass G-type receptor 2)
